Relations of Homo sapiens ZNF430 in curated interaction databases, through Pathway Commons

ZNF430 interacts with ABT1 (BioGRID) [PMID 33961781]; CLEC3A (IntAct/BioGRID) [PMID 28514442, 33961781]; DCAF15 (BioGRID) [PMID 31452512]; FBL (IntAct/BioGRID) [PMID 26186194, 28514442, 33961781]; FBLN5 (BioGRID) [PMID 33961781]; HGS (BioGRID) [PMID 32296183]; HRC (IntAct/BioGRID) [PMID 28514442, 33961781]; LTBP2 (BioGRID) [PMID 33961781]; LXN (BioGRID) [PMID 32296183]; NEUROG3 (IntAct/BioGRID) [PMID 28514442, 33961781]; NOP2 (BioGRID) [PMID 33961781]; NOTCH2 (BioGRID) [PMID 33961781]; POLR2F (BioGRID) [PMID 33961781]; PRKRA (BioGRID) [PMID 33961781]; RPL27A (BioGRID) [PMID 33961781]; RPS14 (IntAct/BioGRID) [PMID 28514442, 33961781]; SMYD5 (BioGRID) [PMID 33961781]; SPANXN2 (BioGRID) [PMID 33961781]; TIMM50 (BioGRID) [PMID 33961781]; TRIM28 (BioGRID) [PMID 33961781]; UBALD2 (BioGRID) [PMID 33961781]; VIRMA (BioGRID) [PMID 29507755]; VWCE (IntAct/BioGRID) [PMID 28514442, 33961781]; ZNF223 (IntAct/BioGRID) [PMID 28514442, 33961781]; ZNF460 (BioGRID) [PMID 33961781].
ZNF430 interacts with ZNF514 (BioGRID) [PMID 33961781]; ZNF677 (BioGRID) [PMID 33961781]; ZNF726 (BioGRID) [PMID 33961781].